Cell type: Neural cells, Embryos
Species: Mus musculus
Database: singleCellBase
Subtypes: Neural crest cells
Papers: A single-cell molecular map of Mouse gastrulation and early organogenesis
Tissue: Embryos

Markers, PMID 30787436 (2):
En1, Pax2
